single fertilization
Caenorhabditis elegans, Gene Ontology annotations

The union of male and female gametes to form a zygote.

Identifier: GO:0007338
Parent terms: is a fertilization
Child terms with annotated genes: egg activation (7); pronuclear envelope synthesis (1); sperm entry (1); pronuclear migration (10); centrosomal and pronuclear rotation (2)
Aspect: biological process
Evidence codes: IBA biological aspect of ancestor; IEA electronic annotation; IMP mutant phenotype

Genes annotated directly (7):
- egg-1 (LDL receptor repeat-containing protein egg-1): involved in, IMP PMID:16360684; IEA
- egg-2 (LDL receptor repeat-containing protein egg-2): involved in, IMP PMID:16360684; IEA
- spe-38 (uncharacterized protein): involved in, IMP PMID:15930110
- spe-41 (Transient receptor ion channel domain-containing protein): involved in, IMP PMID:12914694; IBA
- spe-42 (Dendritic cell-specific transmembrane protein-like domain-containing protein): involved in, IMP PMID:16120437
- spe-9 (Sperm transmembrane protein 9): involved in, IMP PMID:9546393
- trp-1 (Transient receptor ion channel domain-containing protein;Transient-receptor-potential-like protein): involved in, IBA

Further genes annotated to more specific terms (18):
- par-5 (14-3-3 domain-containing protein;14-3-3-like protein 1)
- lis-1 (Lissencephaly-1 homolog)
- syx-4 (Putative syntaxin-4)
- zen-4 (Kinesin-like protein)
- dnc-1 (Dynactin subunit 1;Dynein associated protein domain-containing protein)
- rab-11.1 (Ras-related protein rab-11.1)
- spe-11 (Spermatocyte protein spe-11)
- zyg-12 (Zygote defective protein 12)
- cyb-3 (G2/mitotic-specific cyclin-B3)
- sep-1 (Separin homolog sep-1)
- ify-1 (Securin-like protein)
- dnc-2 (putative dynactin subunit 2)
- tac-1 (Transforming acid coiled-coil-containing protein 1)
- rab-6.1 (Ras-related protein rab-6.1)
- cyk-1 (WAPL domain-containing protein)
- mat-1 (Cell division cycle protein 27 homolog)
- let-92 (Serine/threonine-protein phosphatase 2A catalytic subunit)
- anc-1 (Calponin-homology (CH) domain-containing protein;KASH domain-containing protein;Nuclear anchorage protein 1)
